Gene set: Hexa
Organism: Homo sapiens
Source: Harmonizome dataset ClinVar Gene-Phenotype Associations 2025
Set type: phenotype
Association: gene-phenotype associations by crowd-sourced curation
Measurement: genetic association by literature curation
hexosaminidase A (alpha polypeptide). This gene encodes the alpha subunit of the lysosomal enzyme beta-hexosaminidase that, together with the cofactor GM2 activator protein, catalyzes the degradation of the ganglioside GM2, and other molecules containing terminal N-acetyl hexosamines. Beta-hexosaminidase is composed of two subunits, alpha and beta, which are encoded by separate genes. Both beta-hexosaminidase alpha and beta subunits are members of family 20 of glycosyl hydrolases. Mutations in the alpha or beta subunit genes lead to an accumulation of GM2 ganglioside in neurons and neurodegenerative disorders termed the GM2 gangliosidoses. Alpha subunit gene mutations lead to Tay-Sachs disease (GM2-gangliosidosis type I). [provided by RefSeq, Jul 2009] (NCBI Entrez Gene Database, 3073)

Genes (1):
- HEXA (hexosaminidase subunit alpha)
